# PMC5791377-13058 2018 933 MOESM7 ESM.xlsx-C - ARness Signature-45-Gene AR-ness Signature AR

Organism: Homo sapiens
Source: Enrichr library Rummagene transcription factors
Set type: gene sets mined from supplementary tables of open-access papers
Resource: https://rummagene.com/

Genes (51):
ALCAM ALDH3B2 ALDH4A1 ANP32E AR ARTN ATP11A AZGP1 CALU CEBPD CHST3 CLIP4 CTSL CTSV DEK DHRS2 DSC2 ECHDC2 EHBP1 FAM174B FBXO31 FERMT1 FOXC1 FSCN1 GGT1
GGT2P GGT3P GGTLC1 GGTLC2 GGTLC3 LMO4 MARCHF3 NNT PAPSS1 PARVB PIP PLAUR PLOD2 PMAIP1 PYGL RND1 SCD SERHL SERHL2 SERPINB5 SGCB SLC16A1 SMO SPP1 WDR33
WWTR1

Study: PMC5791377
